# neuron development (GO:0048666)

Organism: Caenorhabditis elegans
Source: WormEnrichr library GO Biological Process 2018
Set type: genes annotated to a Gene Ontology biological process

Genes (27):
- ceh-14 (LIM/homeobox protein ceh-14)
- unc-86 (Transcription factor unc-86)
- lim-6 (LIM/homeobox protein lim-6)
- sax-2 (MOR2-PAG1_N domain-containing protein;Protein furry C-terminal domain-containing protein)
- ref-1 (Regulator of fusion ref-1)
- nab-1 (Neurabin-1)
- ceh-17 (Homeobox protein ceh-17)
- mec-15 (F-box/WD repeat-containing protein mec-15)
- hlh-2 (Helix-loop-helix protein hlh-2)
- zig-4 (Zwei Ig domain protein zig-4)
- smu-2 (Smu-2 suppressor of mec-8 and unc-52 protein)
- smu-1 (Smu-1 suppressor of mec-8 and unc-52 protein)
- daf-5 (Ski protein homolog)
- sax-1 (Serine/threonine-protein kinase sax-1)
- bub-1 (Mitotic checkpoint serine/threonine-protein kinase bub-1)
- ceh-10 (Homeobox protein ceh-10)
- unc-70 (Spectrin beta chain)
- mec-8 (RRM domain-containing protein)
- unc-40 (Netrin receptor unc-40)
- nmgp-1 (Neuronal Membrane GlycoProtein)
- ptl-1 (Microtubule-associated protein)
- manf-1 (Mesencephalic astrocyte-derived neurotrophic factor homolog)
- cog-1 (Homeobox domain-containing protein)
- lin-32 (Protein lin-32)
- lin-14 (Protein lin-14)
- madd-2 (E3 ubiquitin-protein ligase TRIM9)
- unc-6 (Netrin unc-6)
